Gene class: Elevated expression in ependymal cell (brain cell type) (part 2 of 2)
Species: Homo sapiens
Database: Human Protein Atlas

Genes, continued:
- MARVELD2: (cell type enhanced, 16.7 nCPM)
- OR10C1: (cell type enhanced, 1.0 nCPM)
- LRRC31: (cell type enhanced, 2.5 nCPM)
- COL6A2: (group enriched, 95.5 nCPM)
- CLDN4 (claudin 4): (cell type enhanced, 13.2 nCPM)
- PPM1J: (cell type enhanced, 27.7 nCPM)
- PRDX5: (cell type enhanced, 214.1 nCPM)
- CFAP65 (cilia and flagella associated protein 65): (cell type enriched, 230.1 nCPM)
- CFAP251: (cell type enhanced, 379.2 nCPM)
- EZR: (group enriched, 300.3 nCPM)
- CIMIP2B: (cell type enriched, 92.6 nCPM)
- TSGA10: (cell type enhanced, 806.4 nCPM)
- UBXN11: (cell type enhanced, 100.7 nCPM)
- IQGAP2: (group enriched, 335.0 nCPM)
- CIMIP5: (cell type enhanced, 72.7 nCPM)
- GPC4: (cell type enhanced, 103.5 nCPM)
- CCDC81: (cell type enriched, 223.7 nCPM)
- CFAP70: (group enriched, 1161.9 nCPM)
- NME9: (cell type enhanced, 279.8 nCPM)
- ITGB8: (cell type enhanced, 428.3 nCPM)
- FAM181A: (group enriched, 27.7 nCPM)
- PPP1R1B: (group enriched, 67.8 nCPM)
- LIX1: (group enriched, 19.9 nCPM)
- TUBA4B: (cell type enriched, 71.5 nCPM)
- CFAP47: (cell type enriched, 1823.8 nCPM)
- TGM3: (cell type enriched, 20.2 nCPM)
- COL27A1: (group enriched, 72.5 nCPM)
- CCDC8: (cell type enhanced, 33.0 nCPM)
- CC2D2A: (cell type enhanced, 300.6 nCPM)
- CCDC39: (cell type enhanced, 50.7 nCPM)
- COL8A1: (cell type enhanced, 408.2 nCPM)
- ZNF474: (group enriched, 7.2 nCPM)
- AGBL1: (cell type enriched, 1756.3 nCPM)
- IGFBP2 (insulin like growth factor binding protein 2): (cell type enhanced, 77.8 nCPM)
- DNAH11: (group enriched, 1766.4 nCPM)
- FSTL1: (group enriched, 202.7 nCPM)
- ZNHIT2: (cell type enhanced, 15.8 nCPM)
- GNG12: (cell type enhanced, 176.8 nCPM)
- C1orf141: (cell type enriched, 58.6 nCPM)
- OR14J1: (cell type enriched, 67.5 nCPM)
- ANKDD1B: (cell type enhanced, 270.2 nCPM)
- EFHC1: (group enriched, 505.3 nCPM)
- TTLL10: (group enriched, 41.7 nCPM)
- AEBP1: (group enriched, 79.3 nCPM)
- ZMYND10: (cell type enriched, 205.6 nCPM)
- SMPD2: (cell type enhanced, 19.8 nCPM)
- ABCA13: (cell type enhanced, 45.7 nCPM)
- HORMAD2: (group enriched, 3.5 nCPM)
- IQCK: (cell type enhanced, 389.8 nCPM)
- AMZ2: (cell type enhanced, 373.8 nCPM)
- MEIG1: (cell type enriched, 28.2 nCPM)
- C5AR1: (group enriched, 192.9 nCPM)
- DNAI3: (group enriched, 501.6 nCPM)
- LRRC27: (cell type enhanced, 129.0 nCPM)
- SPATA6L: (cell type enhanced, 456.1 nCPM)
- LPAR3: (cell type enriched, 59.7 nCPM)
- IRX3: (cell type enhanced, 46.8 nCPM)
- TOB1: (cell type enhanced, 317.6 nCPM)
- GABRG1: (cell type enhanced, 484.2 nCPM)
- OTX1 (orthodenticle homeobox 1): (cell type enhanced, 5.9 nCPM)
- SH3PXD2B: (cell type enhanced, 170.1 nCPM)
- CFAP263: (cell type enriched, 133.0 nCPM)
- AK8: (cell type enriched, 261.3 nCPM)
- BMPR1B: (group enriched, 596.0 nCPM)
- CCDC188: (cell type enhanced, 1.6 nCPM)
- RDH5: (cell type enhanced, 1.5 nCPM)
- ECRG4: (group enriched, 101.8 nCPM)
- PIERCE2: (cell type enhanced, 50.6 nCPM)
- CD164L2: (cell type enhanced, 16.5 nCPM)
- HIPK3: (cell type enhanced, 503.6 nCPM)
- MLC1: (group enriched, 178.9 nCPM)
- PTPN3: (cell type enhanced, 192.8 nCPM)
- SPR: (cell type enhanced, 6.0 nCPM)
- DYDC1 (DPY30 domain containing 1): (cell type enriched, 43.1 nCPM)
- HNF4G: (cell type enhanced, 75.9 nCPM)
- FBXO43: (cell type enhanced, 5.0 nCPM)
- SLC16A11: (cell type enhanced, 10.8 nCPM)
- TEKT2: (group enriched, 32.9 nCPM)
- CXCL5: (cell type enhanced, 5.9 nCPM)
- MSI1: (cell type enhanced, 64.3 nCPM)
- ENO4: (cell type enhanced, 273.3 nCPM)
- SLC9C2: (cell type enriched, 336.6 nCPM)
- RFX3 (regulatory factor X3): (cell type enhanced, 2704.1 nCPM)
- MYOM3: (cell type enhanced, 1.2 nCPM)
- CNGA4 (cyclic nucleotide gated channel subunit alpha 4): (cell type enhanced, 20.8 nCPM)
- CATSPERB (catsper channel auxiliary subunit beta): (group enriched, 26.1 nCPM)
- WEE1: (cell type enhanced, 18.5 nCPM)
- HHAT: (cell type enhanced, 154.1 nCPM)
- KATNAL2: (cell type enhanced, 257.8 nCPM)
- FAM167B: (group enriched, 2.6 nCPM)
- RSPH9: (cell type enhanced, 76.9 nCPM)
- FAM227A: (group enriched, 321.6 nCPM)
- PIERCE1 (piercer of microtubule wall 1): (cell type enriched, 73.2 nCPM)
- FAM81B: (group enriched, 292.5 nCPM)
- GBX2: (cell type enhanced, 3.6 nCPM)
- VANGL2: (cell type enhanced, 31.7 nCPM)
- TTLL9: (group enriched, 347.9 nCPM)
- TPPP3: (cell type enriched, 315.8 nCPM)
- FOXN4: (cell type enhanced, 2.2 nCPM)
- SLC17A8: (cell type enhanced, 18.8 nCPM)
- AKAP14: (group enriched, 48.0 nCPM)
- HPSE2 (heparanase 2 (inactive)): (group enriched, 844.1 nCPM)
- KIF17: (cell type enhanced, 40.8 nCPM)
- PLEKHG7: (cell type enhanced, 1.8 nCPM)
- AKAP3: (cell type enhanced, 7.5 nCPM)
- PZP: (group enriched, 171.8 nCPM)
- CLHC1: (cell type enhanced, 257.5 nCPM)
- CRLF1: (cell type enhanced, 112.9 nCPM)
- USP29: (cell type enriched, 1.5 nCPM)
- IL22RA1 (interleukin 22 receptor subunit alpha 1): (group enriched, 2.1 nCPM)
- STXBP4: (cell type enhanced, 343.5 nCPM)
- SLC15A2: (cell type enhanced, 142.1 nCPM)
- ST6GALNAC2 (ST6 N-acetylgalactosaminide alpha-2,6-sialyltransferase 2): (group enriched, 84.1 nCPM)
- MRAP: (group enriched, 19.9 nCPM)
- FOXB1: (group enriched, 18.0 nCPM)
- CELSR1: (cell type enriched, 110.8 nCPM)
- LIPJ: (cell type enriched, 24.8 nCPM)
- LCA5L: (cell type enriched, 145.9 nCPM)
- B9D2: (cell type enhanced, 9.9 nCPM)
- FAS: (group enriched, 26.1 nCPM)
- IFT57: (cell type enhanced, 155.4 nCPM)
- CFAP95: (group enriched, 80.7 nCPM)
- DNAAF19: (cell type enriched, 27.1 nCPM)
- BMP7: (cell type enhanced, 162.4 nCPM)
- GALNS: (cell type enhanced, 122.1 nCPM)
- TMEM270: (cell type enriched, 3.6 nCPM)
- OSCP1: (cell type enhanced, 94.6 nCPM)
- SDR42E2: (cell type enriched, 58.7 nCPM)
- TRDMT1: (cell type enhanced, 249.2 nCPM)
- AKNA: (cell type enhanced, 112.9 nCPM)
- OR2J2: (cell type enriched, 45.4 nCPM)
- YAP1 (Yes1 associated transcriptional regulator): (group enriched, 371.9 nCPM)
- IFT56: (cell type enhanced, 215.0 nCPM)
- CDC20B: (group enriched, 4.3 nCPM)
- DNALI1: (group enriched, 177.9 nCPM)
- CYB561A3: (cell type enhanced, 44.6 nCPM)
- DDAH2: (group enriched, 39.8 nCPM)
- CIB1 (calcium and integrin binding 1): (cell type enhanced, 74.7 nCPM)
- CHST4: (cell type enhanced, 10.1 nCPM)
- CCDC190: (group enriched, 41.6 nCPM)
- DRC12: (cell type enriched, 59.3 nCPM)
- CLEC3B: (group enriched, 179.7 nCPM)
- GSDMD: (group enriched, 18.1 nCPM)
- CYP39A1: (cell type enhanced, 37.1 nCPM)
- HSPB8: (group enriched, 288.9 nCPM)
- CAPN8: (cell type enhanced, 6.6 nCPM)
- ATP4B: (group enriched, 14.8 nCPM)
- LRWD1: (cell type enhanced, 29.9 nCPM)
- CCDC146: (cell type enhanced, 801.1 nCPM)
- DYTN: (cell type enhanced, 11.0 nCPM)
- NSMF: (cell type enhanced, 262.9 nCPM)
- PAMR1: (group enriched, 747.5 nCPM)
- DNAAF11 (dynein axonemal assembly factor 11): (cell type enhanced, 485.4 nCPM)
- PDLIM4 (PDZ and LIM domain 4): (group enriched, 15.3 nCPM)
- DRC7: (cell type enriched, 120.4 nCPM)
- PROM1: (group enriched, 43.0 nCPM)
- CP: (group enriched, 209.6 nCPM)
- DTHD1: (cell type enriched, 1239.2 nCPM)
- GLB1L2: (cell type enhanced, 28.1 nCPM)
- MYLK3: (cell type enriched, 340.1 nCPM)
- GPR39: (cell type enhanced, 155.1 nCPM)
- ZMYND15: (group enriched, 7.2 nCPM)
- DRC9: (cell type enhanced, 356.3 nCPM)
- WDR54: (cell type enhanced, 54.2 nCPM)
- HSPBP1: (cell type enhanced, 69.8 nCPM)
- EHF: (cell type enriched, 35.3 nCPM)
- HSPA2: (cell type enhanced, 67.8 nCPM)
- KIAA0825: (cell type enhanced, 1321.9 nCPM)
- BAMBI: (group enriched, 46.4 nCPM)
- INHBB (inhibin subunit beta B): (cell type enhanced, 21.6 nCPM)
- PLEKHG4B: (group enriched, 103.6 nCPM)
- CFAP119: (cell type enhanced, 45.4 nCPM)
- ANKRD66: (cell type enriched, 58.7 nCPM)
- ANKRD31: (cell type enhanced, 38.3 nCPM)
- ANKRD53: (cell type enriched, 18.3 nCPM)
- STOX1: (group enriched, 102.4 nCPM)
- CCL15: (cell type enhanced, 2.4 nCPM)
- MT1A: (cell type enhanced, 2.2 nCPM)
- CFAP300 (cilia and flagella associated protein 300): (group enriched, 170.5 nCPM)
- GC: (cell type enriched, 8.5 nCPM)
- C11orf97: (cell type enhanced, 30.1 nCPM)
- MT1G: (group enriched, 61.4 nCPM)
- ASB14: (cell type enriched, 71.5 nCPM)
- MT1X: (cell type enhanced, 43.7 nCPM)
- MYCBPAP (MYCBP associated protein): (cell type enriched, 56.2 nCPM)
- CD99: (cell type enhanced, 6.5 nCPM)
- AADAC: (cell type enhanced, 1.1 nCPM)
- RGS21: (cell type enriched, 7.6 nCPM)
- DAW1: (group enriched, 340.8 nCPM)
- SPATA4 (spermatogenesis associated 4): (cell type enriched, 36.1 nCPM)
- SPAG1: (cell type enhanced, 465.1 nCPM)
- PODNL1: (cell type enhanced, 10.8 nCPM)
- CYP4B1: (group enriched, 1.8 nCPM)
- IFT81: (cell type enhanced, 215.7 nCPM)
- MAPK15: (group enriched, 139.5 nCPM)
- PPP1R36: (cell type enhanced, 34.3 nCPM)
- LYPD1: (cell type enhanced, 119.1 nCPM)
- CATIP: (group enriched, 80.3 nCPM)
- DCDC2: (group enriched, 400.5 nCPM)
- MNS1: (cell type enhanced, 263.8 nCPM)
- OR5V1: (cell type enriched, 85.8 nCPM)
- NFATC1: (cell type enhanced, 50.1 nCPM)
- ADGRV1: (group enriched, 936.9 nCPM)
- HSPA1L: (cell type enhanced, 4.2 nCPM)
- ZNF487: (cell type enhanced, 131.2 nCPM)
- ZSWIM2: (cell type enhanced, 9.5 nCPM)
- SCGB2A1 (secretoglobin family 2A member 1): (cell type enriched, 11.2 nCPM)
- DNAH10: (cell type enriched, 335.9 nCPM)
- DRC11 (dynein regulatory complex subunit 11): (cell type enhanced, 412.7 nCPM)
- CDCA7L (cell division cycle associated 7 like): (cell type enhanced, 35.7 nCPM)
- OR2H1: (cell type enriched, 5.3 nCPM)
- SPMIP3: (cell type enriched, 13.4 nCPM)
- ATF3: (group enriched, 62.0 nCPM)
- CD36: (group enriched, 542.2 nCPM)
- LOX: (cell type enriched, 40.4 nCPM)
- SLC9C1: (cell type enhanced, 15.5 nCPM)
- ADIG: (cell type enhanced, 1.9 nCPM)
- IQANK1: (cell type enhanced, 69.3 nCPM)
- TEKT1: (cell type enriched, 512.4 nCPM)
- DNAI7 (dynein axonemal intermediate chain 7): (group enriched, 660.9 nCPM)
- TGIF1: (cell type enhanced, 73.2 nCPM)
- FOS: (group enriched, 315.8 nCPM)
- SLC44A4: (cell type enriched, 4.9 nCPM)
- MINDY4: (cell type enhanced, 21.3 nCPM)
- OR6J1: (cell type enhanced, 1.6 nCPM)
- BTG4: (group enriched, 38.4 nCPM)
- MZB1: (group enriched, 2.5 nCPM)
- PSD2: (cell type enhanced, 139.6 nCPM)
- TMT1A: (cell type enhanced, 157.0 nCPM)
- NR1H4: (group enriched, 24.3 nCPM)
- C21orf58: (cell type enriched, 75.8 nCPM)
- ARHGAP18: (cell type enhanced, 314.3 nCPM)
- GIPR: (cell type enhanced, 17.3 nCPM)
- NSUN7: (cell type enhanced, 140.6 nCPM)
- ITGB4: (group enriched, 126.6 nCPM)
- PPL: (cell type enhanced, 33.9 nCPM)
- SPATA17: (group enriched, 1122.7 nCPM)
- TNFRSF11B: (cell type enhanced, 37.6 nCPM)
- MORN5 (MORN repeat containing 5): (cell type enriched, 112.1 nCPM)
- DPEP1: (cell type enhanced, 3.9 nCPM)
- ALX4: (cell type enhanced, 14.8 nCPM)
- CFAP54: (group enriched, 3403.7 nCPM)
- CDS1: (cell type enhanced, 204.1 nCPM)
- C11orf65: (cell type enhanced, 119.5 nCPM)
- TP63: (group enriched, 95.5 nCPM)
- RGS22: (group enriched, 590.4 nCPM)
- WWTR1: (cell type enhanced, 501.0 nCPM)
- PSENEN: (cell type enhanced, 28.6 nCPM)
- WDR86: (cell type enhanced, 69.6 nCPM)
- CCDC121: (cell type enhanced, 18.6 nCPM)
- KCNN3: (cell type enhanced, 350.8 nCPM)
- DLEC1: (group enriched, 243.5 nCPM)
- A2ML1: (cell type enhanced, 38.6 nCPM)
- SPAG17: (group enriched, 1720.2 nCPM)
- MORN1: (cell type enhanced, 83.6 nCPM)
- ADGRD2: (cell type enriched, 126.1 nCPM)
- POGLUT3: (cell type enhanced, 34.4 nCPM)
- SLC38A3: (cell type enhanced, 40.9 nCPM)
- CROCC: (cell type enhanced, 231.3 nCPM)
- TUBB4B: (cell type enhanced, 488.1 nCPM)
- CFAP210: (group enriched, 472.0 nCPM)
- GRK7: (cell type enhanced, 1.7 nCPM)
- CLDN18: (cell type enhanced, 12.9 nCPM)
- HHLA2: (cell type enhanced, 11.9 nCPM)
- POU5F1B: (group enriched, 2.4 nCPM)
- NT5DC2: (cell type enhanced, 45.8 nCPM)
- GJA1: (group enriched, 388.5 nCPM)
- HEPACAM2 (HEPACAM family member 2): (cell type enhanced, 3.7 nCPM)
- NADK2: (cell type enhanced, 205.0 nCPM)
- TEKT4: (cell type enriched, 56.4 nCPM)
- SPINT4: (cell type enriched, 1.6 nCPM)
- SMO: (group enriched, 44.3 nCPM)
- CFAP276: (group enriched, 156.9 nCPM)
- FANK1: (group enriched, 642.3 nCPM)
- ZNF19: (group enriched, 241.4 nCPM)
- LRIG3: (cell type enhanced, 107.8 nCPM)
- CFAP206: (cell type enriched, 116.5 nCPM)
- POU3F2 (POU class 3 homeobox 2): (cell type enhanced, 64.8 nCPM)
- PPIC: (cell type enhanced, 24.9 nCPM)
- TOGARAM2 (TOG array regulator of axonemal microtubules 2): (cell type enhanced, 773.7 nCPM)
- ZNF273 (zinc finger protein 273): (cell type enhanced, 329.2 nCPM)
- MYB: (group enriched, 54.4 nCPM)
- CHST5: (cell type enhanced, 16.5 nCPM)
- WDR49 (WD repeat domain 49): (group enriched, 1727.6 nCPM)
- LRRC46: (cell type enriched, 107.0 nCPM)
- ARMC3: (group enriched, 1693.2 nCPM)
- LOC112694756: (cell type enhanced, 17.0 nCPM)
- C22orf15: (cell type enriched, 42.5 nCPM)
- ZNF20: (cell type enhanced, 25.3 nCPM)
- PLEKHA7: (group enriched, 620.6 nCPM)
- TMEM190: (cell type enriched, 33.8 nCPM)
- RPE65: (group enriched, 37.0 nCPM)
- CDNF: (cell type enhanced, 17.0 nCPM)
- ECT2L (epithelial cell transforming 2 like): (cell type enriched, 276.7 nCPM)
- NEDD1: (cell type enhanced, 85.8 nCPM)
- LRRC9: (group enriched, 922.2 nCPM)
- CRISPLD1 (cysteine rich secretory protein LCCL domain containing 1): (cell type enhanced, 217.3 nCPM)
- DNAH3: (cell type enriched, 467.4 nCPM)
- HES1: (group enriched, 130.0 nCPM)
- UBXN10: (group enriched, 31.5 nCPM)
- SNTN: (cell type enriched, 16.8 nCPM)
- ZMYND12: (cell type enriched, 35.8 nCPM)
- PLIN4: (group enriched, 6.1 nCPM)
- LRATD2: (cell type enhanced, 46.6 nCPM)
- PIH1D2: (group enriched, 116.2 nCPM)
- UNC119B: (cell type enhanced, 53.4 nCPM)
- PBXIP1: (cell type enhanced, 85.0 nCPM)
- LRRC71: (cell type enriched, 74.8 nCPM)
- CXCL16: (cell type enhanced, 26.0 nCPM)
- MASP1: (cell type enhanced, 51.3 nCPM)
- MT1F: (group enriched, 76.1 nCPM)
- MYO5C: (cell type enhanced, 193.5 nCPM)
- CUBN (cubilin): (cell type enhanced, 198.9 nCPM)
- CRB2: (cell type enhanced, 128.1 nCPM)
- RPGR: (group enriched, 378.1 nCPM)
- C19orf18: (cell type enhanced, 49.0 nCPM)
- SLC6A9: (cell type enhanced, 42.6 nCPM)
- IRX5: (cell type enhanced, 13.7 nCPM)
- ACSS3: (group enriched, 259.9 nCPM)
- FLACC1: (cell type enhanced, 180.4 nCPM)
- C2orf81: (cell type enriched, 114.5 nCPM)
- ERLIN2: (cell type enhanced, 66.8 nCPM)
- BARX2: (cell type enhanced, 63.1 nCPM)
- CACNG6: (cell type enriched, 13.3 nCPM)
- HDGF: (cell type enhanced, 99.1 nCPM)
- PACRG: (cell type enhanced, 1537.2 nCPM)
- SATB2: (group enriched, 195.2 nCPM)
- NRK (Nik related kinase): (group enriched, 31.2 nCPM)
- ENSG00000274944: (cell type enhanced, 1.5 nCPM)
- IGSF9: (cell type enhanced, 1.6 nCPM)
- STK33: (cell type enhanced, 1309.6 nCPM)
- TTC6: (cell type enriched, 1114.0 nCPM)
- ACOT11 (acyl-CoA thioesterase 11): (cell type enhanced, 285.9 nCPM)
- ABCC6: (cell type enhanced, 11.0 nCPM)
- DIAPH3: (cell type enhanced, 105.8 nCPM)
- MYO7A: (group enriched, 20.6 nCPM)
- PLCD3: (cell type enhanced, 41.5 nCPM)
- PPP1R42: (group enriched, 671.9 nCPM)
- PIRT (phosphoinositide interacting regulator of transient receptor potential channels): (group enriched, 21.7 nCPM)
- CHD9NB: (group enriched, 94.2 nCPM)
- ABCC9: (cell type enhanced, 194.8 nCPM)
- CCDC13: (group enriched, 71.7 nCPM)
- F2RL2: (group enriched, 1.6 nCPM)
- TTC29: (cell type enriched, 1149.1 nCPM)
- LRRIQ1: (group enriched, 1608.5 nCPM)
- AMELY (amelogenin Y-linked): (group enriched, 1.4 nCPM)
- NAA11: (group enriched, 71.2 nCPM)
- PFDN6: (cell type enhanced, 85.7 nCPM)
- SULT1C4: (cell type enhanced, 69.7 nCPM)
- IFT88: (cell type enhanced, 558.1 nCPM)
- LRRC34: (cell type enhanced, 92.3 nCPM)
- ZDHHC11: (cell type enhanced, 133.7 nCPM)
- HOXB7: (cell type enhanced, 2.5 nCPM)
- IRX1: (group enriched, 16.9 nCPM)
- EYA1: (group enriched, 580.1 nCPM)
- MUSK: (cell type enriched, 245.7 nCPM)
- SAXO2: (cell type enhanced, 139.1 nCPM)
- CFAP92: (cell type enhanced, 164.5 nCPM)
- FOXA1: (cell type enriched, 6.8 nCPM)
- CFAP221: (cell type enriched, 756.8 nCPM)
- TMEM254: (cell type enhanced, 104.6 nCPM)
- CLEC3A: (cell type enhanced, 1.6 nCPM)
- ARHGEF26: (group enriched, 281.0 nCPM)
- HOATZ: (cell type enriched, 235.9 nCPM)
- DRC10: (cell type enhanced, 71.4 nCPM)
- NEK2: (cell type enhanced, 2.5 nCPM)
- C9orf43: (cell type enhanced, 14.2 nCPM)
- PROS1: (group enriched, 337.2 nCPM)
- WFS1: (cell type enhanced, 79.7 nCPM)
- REN: (cell type enhanced, 7.2 nCPM)
- CD109: (group enriched, 153.0 nCPM)
- FAM216B: (cell type enriched, 111.8 nCPM)
- SLC7A11: (group enriched, 367.3 nCPM)
- EXPH5 (exophilin 5): (cell type enhanced, 220.0 nCPM)
- ANKFN1: (cell type enhanced, 887.9 nCPM)
- CFAP43 (cilia and flagella associated protein 43): (group enriched, 2100.9 nCPM)
- FOXJ1: (cell type enriched, 204.5 nCPM)
- ODAD4: (group enriched, 112.3 nCPM)
- LRRC45: (cell type enhanced, 20.1 nCPM)
- TSNAXIP1: (cell type enhanced, 66.6 nCPM)
- CYGB: (cell type enhanced, 44.1 nCPM)
- CFAP90: (cell type enriched, 214.0 nCPM)
- KIF6: (cell type enhanced, 477.7 nCPM)
- ID4 (inhibitor of DNA binding 4): (group enriched, 321.9 nCPM)
- COL4A6: (cell type enhanced, 172.9 nCPM)
- NXT2: (cell type enhanced, 12.2 nCPM)
- C10orf105: (cell type enriched, 66.9 nCPM)
- E2F7: (cell type enriched, 48.5 nCPM)
- CFAP44: (group enriched, 1447.2 nCPM)
- GAS2L2: (cell type enriched, 17.6 nCPM)
- ECM2: (group enriched, 141.9 nCPM)
- C22orf23: (cell type enhanced, 22.2 nCPM)
- COL21A1: (cell type enhanced, 411.3 nCPM)
- CDKN1A: (group enriched, 24.7 nCPM)
- SNX31: (cell type enhanced, 57.2 nCPM)
- PRSS54: (cell type enhanced, 4.4 nCPM)
- CDC42BPG: (group enriched, 4.5 nCPM)
- C8orf34: (cell type enhanced, 2549.8 nCPM)
- INSL5: (cell type enhanced, 3.7 nCPM)
- TEX26: (group enriched, 104.1 nCPM)
- SPACA9: (cell type enhanced, 57.2 nCPM)
- CIMIP6 (ciliary microtubule inner protein 6): (group enriched, 224.4 nCPM)
- PRR18: (group enriched, 21.3 nCPM)
- HEPACAM: (group enriched, 82.1 nCPM)
- CCDC191: (cell type enhanced, 289.2 nCPM)
- DRC1: (group enriched, 321.6 nCPM)
- GAGE10: (cell type enhanced, 10.2 nCPM)
- C1orf87: (cell type enriched, 315.9 nCPM)
- RIPK4: (group enriched, 4.3 nCPM)
- LMOD2: (cell type enhanced, 1.7 nCPM)
- SFXN5: (group enriched, 225.6 nCPM)
- FNDC11: (cell type enriched, 3.7 nCPM)
- GALNT3: (cell type enhanced, 118.3 nCPM)
- BMP3: (cell type enhanced, 44.1 nCPM)
- MAP3K19: (cell type enriched, 509.7 nCPM)
- TMEM52: (cell type enhanced, 7.4 nCPM)
- UBE3D: (cell type enriched, 743.2 nCPM)
- ATG9B: (cell type enhanced, 32.8 nCPM)
- RBP1: (cell type enhanced, 87.9 nCPM)
- CFAP99: (group enriched, 56.9 nCPM)
- TP73: (cell type enhanced, 48.5 nCPM)
- MSX1: (cell type enhanced, 47.1 nCPM)
- IFT70B: (cell type enriched, 25.1 nCPM)
- HOXA7: (cell type enhanced, 1.7 nCPM)
- CAPSL (calcyphosine like): (group enriched, 199.3 nCPM)
- ANXA2 (annexin A2): (cell type enhanced, 101.5 nCPM)
- BBOX1: (group enriched, 264.9 nCPM)
- CFAP141: (cell type enriched, 12.8 nCPM)
- CCDC69: (cell type enhanced, 46.9 nCPM)
- RORC: (group enriched, 21.7 nCPM)
- SSPN: (cell type enhanced, 139.8 nCPM)
- MAB21L4 (mab-21 like 4): (cell type enriched, 1.3 nCPM)
- COL17A1: (cell type enhanced, 1.7 nCPM)
- DRC5: (cell type enriched, 27.4 nCPM)
- SCO2: (cell type enhanced, 60.4 nCPM)
- SPAG6: (group enriched, 429.4 nCPM)
- CFAP418: (cell type enhanced, 56.2 nCPM)
- TYMP (thymidine phosphorylase): (group enriched, 61.8 nCPM)
- C20orf96: (cell type enhanced, 129.8 nCPM)
- PROB1: (cell type enriched, 39.4 nCPM)
- LRRC63: (group enriched, 95.8 nCPM)
- DYNLT2B: (cell type enhanced, 29.5 nCPM)
- KIF19: (cell type enhanced, 54.9 nCPM)
- B3GNT9: (cell type enhanced, 9.6 nCPM)
- CCDC74A: (cell type enhanced, 45.4 nCPM)
- ADH6: (cell type enhanced, 2.8 nCPM)
- NEK11: (group enriched, 1507.8 nCPM)
- TTC21A: (cell type enhanced, 156.1 nCPM)
- P2RY1 (purinergic receptor P2Y1): (group enriched, 26.3 nCPM)
- DYRK3 (dual specificity tyrosine phosphorylation regulated kinase 3): (cell type enhanced, 70.0 nCPM)
- ENTPD2: (group enriched, 104.6 nCPM)
- TBX22: (cell type enhanced, 3.3 nCPM)
- GP5: (cell type enriched, 2.1 nCPM)
- S100A10 (S100 calcium binding protein A10): (cell type enhanced, 115.9 nCPM)
- MORN3: (group enriched, 61.5 nCPM)
- CFAP58: (cell type enriched, 221.9 nCPM)
- CCNA1: (cell type enhanced, 25.9 nCPM)
- ODAD3 (outer dynein arm docking complex subunit 3): (group enriched, 59.5 nCPM)
- EFHB: (cell type enriched, 166.6 nCPM)
- EFCAB6: (group enriched, 804.5 nCPM)
- DLX4: (cell type enhanced, 1.6 nCPM)
- CFAP73: (cell type enriched, 549.1 nCPM)
- C10orf67: (cell type enhanced, 122.5 nCPM)
- COX6B2: (cell type enhanced, 3.3 nCPM)
- MMEL1: (group enriched, 11.1 nCPM)
- EFHC2: (group enriched, 415.5 nCPM)
- FABP6 (fatty acid binding protein 6): (cell type enriched, 136.7 nCPM)
- FAM124B: (group enriched, 11.7 nCPM)
- DZANK1: (cell type enhanced, 239.3 nCPM)
- CFAP69: (group enriched, 559.0 nCPM)
- ZBTB7C: (cell type enhanced, 354.3 nCPM)
- ASB15: (cell type enhanced, 2.3 nCPM)
- KNCN: (cell type enhanced, 7.1 nCPM)
- CFAP126: (group enriched, 64.5 nCPM)
- SMOC1: (group enriched, 460.0 nCPM)
- PPP1R14C: (cell type enhanced, 184.5 nCPM)
- FMO3: (group enriched, 26.7 nCPM)
- TRDN: (cell type enriched, 549.5 nCPM)
- TMC4: (group enriched, 20.2 nCPM)
- SPATA18: (group enriched, 254.1 nCPM)
- NRG4: (cell type enhanced, 359.8 nCPM)
- SLC16A9: (group enriched, 102.2 nCPM)
- CFAP53: (group enriched, 181.9 nCPM)
- GEM: (group enriched, 51.0 nCPM)
- KCNJ10: (group enriched, 35.9 nCPM)
- TMEM123: (cell type enhanced, 304.9 nCPM)
- CABCOCO1: (cell type enriched, 445.5 nCPM)
- LPAR4: (cell type enhanced, 38.6 nCPM)
- MYCBP: (cell type enhanced, 11.9 nCPM)
- COL5A1: (cell type enhanced, 93.3 nCPM)
- SLC41A1 (solute carrier family 41 member 1): (cell type enhanced, 81.4 nCPM)
- METTL27: (cell type enhanced, 20.4 nCPM)
- VWA5B1: (group enriched, 221.9 nCPM)
- GSTA3: (group enriched, 3.3 nCPM)
- SLC28A1: (cell type enhanced, 6.0 nCPM)
- SAXO4: (cell type enriched, 103.0 nCPM)
- C9orf50: (group enriched, 7.4 nCPM)
- GYG2: (cell type enhanced, 212.8 nCPM)
- CFAP100: (cell type enriched, 306.8 nCPM)
- PPP1R3A: (cell type enhanced, 3.4 nCPM)
- KIF27: (group enriched, 337.5 nCPM)
- SALL3: (cell type enhanced, 40.4 nCPM)
- DNAL1 (dynein axonemal light chain 1): (cell type enhanced, 144.0 nCPM)
- ZNF214: (cell type enhanced, 54.3 nCPM)
- NEK5: (cell type enriched, 738.2 nCPM)
- MROH7 (maestro heat like repeat family member 7): (group enriched, 2.1 nCPM)
- LAMA1: (cell type enhanced, 223.9 nCPM)
- VWA3B: (cell type enriched, 412.1 nCPM)
- STPG1: (cell type enhanced, 101.0 nCPM)
- CLU: (cell type enhanced, 2071.7 nCPM)
- CCDC157: (cell type enhanced, 55.1 nCPM)
- ESM1: (group enriched, 7.0 nCPM)
